androgen receptor signaling pathway
Drosophila melanogaster, Gene Ontology annotations

A nuclear receptor-mediated signaling pathway initiated by an androgen binding to an intracellular receptor of the nuclear receptor protein family, and ending with regulation of a downstream cellular process, e.g. transcription.

Identifier: GO:0030521
Synonyms: androgen receptor signalling pathway; nuclear-receptor-mediated androgen receptor signaling pathway
Parent terms: is a nuclear receptor-mediated steroid hormone signaling pathway
Aspect: biological process
Evidence codes: IBA biological aspect of ancestor

Genes annotated directly (2):
- CG5515 (uncharacterized protein): involved in, IBA
- CG15605 (uncharacterized protein): involved in, IBA
